# calcium-dependent protein kinase inhibitor activity (GO:0008427)

Organism: Homo sapiens
Source: miEAA, GO Annotations indirect mature

microRNAs (64):
hsa-miR-106b-5p, hsa-miR-1224-5p, hsa-miR-1238-3p, hsa-miR-1281, hsa-miR-140-5p, hsa-miR-16-5p, hsa-miR-17-5p, hsa-miR-20a-5p, hsa-miR-20b-5p, hsa-miR-22-3p, hsa-miR-224-3p, hsa-miR-2355-3p, hsa-miR-23a-5p, hsa-miR-23b-5p, hsa-miR-26b-5p, hsa-miR-3150b-3p, hsa-miR-3183, hsa-miR-342-3p, hsa-miR-3613-3p, hsa-miR-3621, hsa-miR-3660, hsa-miR-3672, hsa-miR-3912-5p, hsa-miR-3915, hsa-miR-4256,
hsa-miR-4279, hsa-miR-4329, hsa-miR-4455, hsa-miR-4497, hsa-miR-452-3p, hsa-miR-4526, hsa-miR-4646-3p, hsa-miR-4684-3p, hsa-miR-4689, hsa-miR-4723-3p, hsa-miR-4762-3p, hsa-miR-4772-3p, hsa-miR-4784, hsa-miR-495-5p, hsa-miR-514a-3p, hsa-miR-514b-3p, hsa-miR-518a-5p, hsa-miR-519d-3p, hsa-miR-522-3p, hsa-miR-526b-5p, hsa-miR-527, hsa-miR-548aw, hsa-miR-574-5p, hsa-miR-590-3p, hsa-miR-6072,
hsa-miR-6505-3p, hsa-miR-670-3p, hsa-miR-6719-3p, hsa-miR-6730-3p, hsa-miR-6769b-3p, hsa-miR-6858-5p, hsa-miR-6864-3p, hsa-miR-6867-5p, hsa-miR-6891-3p, hsa-miR-7111-3p, hsa-miR-873-3p, hsa-miR-891b, hsa-miR-93-5p, hsa-miR-937-3p
